Organism: Homo sapiens
Source: ChEA3 tissue library, breast
Content: genes co-expressed with the factor in samples of this tissue

Co-expressed genes (300):
ACTRT2, AC127383.1, ZNF965P, RP11-63E5.1, OR4A11P, FAM90A8, OR2F2, RP11-347H15.5, CLDND2, MTCO1P49, AC073143.1, RP11-80I15.1, OR52B3P, ASS1P11, RP11-48B3.2, ZNF123P, TRPC5, CTC-457E21.7, RP11-678D18.1, CTD-2057J6.1, GAL3ST3, RP11-572H4.1, MTND2P7, COPS5P1, RP11-413E6.2,
AC139712.2, NENFP1, RP11-14C10.2, RP11-577N1.2, ZSWIM5P2, HNRNPABP1, RP11-622C24.1, RP11-434J24.2, RP11-12D5.2, PRSS54, ARL13A, OR4K1, RP11-170N16.1, RP11-79L9.2, JKAMPP1, RPS6P12, CICP8, PHB1P17, LDLRAD1, WFDC1, RP11-655M14.14, AF241726.2, RP11-83M16.1, RP11-540B6.2, SIGLECL1,
CTD-2355J17.2, FAM90A25P, RP11-123C5.5, RP11-114M5.3, IGHVII-65-1, RP3-378P9.1, AC006133.7, RHOXF2B, RP11-366M4.17, RPL35AP, VSIG8, RP11-748L13.2, SOD1P2, RP3-380C13.2, LLNLR-271C9.1, ALPG, PLCE1P1, RP11-598O8.1, RP11-11M20.2, POU3F4, TEX38, PSMA2P1, TCP10L, AVPR1B, NPRL2,
RP11-19P22.7, TCP10L2, SLC39A2, GAS2L1P2, RP11-107P7.1, RP3-378P9.2, OR55B1P, EIF4A2P5, RP11-476I15.6, ITK, RSL24D1P5, NPHS2, SETP6, KCNJ13, CTC-360J11.4, DNAJB5, TATDN2, FAM47DP, ARIH2, SETP20, RP11-1O7.1, PRDX3P1, C16orf46, RPL23AP34, RP11-435I3.1,
IGKV2D-19, RP11-160C18.2, PYHIN5P, RP11-435F13.2, TRAV17, CDC42P4, RP4-663N10.2, ST13P10, SLC22A24, ST13P12, AZGP1P2, EPO, RP11-66C24.1, CH25H, AC096579.13, TEX13C, RPL7P46, ZNF80, OR10A6, CH507-236L23.4, U82671.8, OR5W2, RP11-308D16.1, MRPL2P1, OR1J4,
EMC9, RPL35AP3, FOXD4L3, RP11-597A11.4, RPS8P3, SMTNL2, TCEA1P1, KRTAP5-6, OLIG2, NPIPA5, RPL12P8, CINP, OPN1MW, NOA1, RP11-823P9.3, KRT82, SLC5A9, RP11-640I15.2, STX8, CTC-303L1.1, AC005229.7, IGHVII-49-1, CFAP73, OR1D2, MRPS36P5,
RP11-180P8.5, RP11-456J20.2, RPL21P6, OR56A5, PARP12, RP11-218D6.3, GXYLT1P1, FP325331.1, FBXL9P, TTC16, RP11-39H3.1, KB-1683C8.1, DPRXP4, SNX29P1, CYCSP20, RP11-114M5.1, RP11-486A14.1, EEF1GP5, PTPRH, PPP1R2P6, ARID3C, RP11-142L1.3, MRPL2, TRBV9, DIS3L2P1,
RPL31P41, TBX20, ADAMTS7P3, AC008427.2, DIRC3, SV2C, CTC-471J1.10, CCNY, OR5G5P, TTC29, AC018463.5, CHD5, ALG1L11P, SLITRK1, GAPDHP15, OR10S1, RP11-757O6.7, BMS1P16, RP11-269M20.1, AXDND1, FAM90A28P, TRIM21, RP11-548K12.5, PRAMEF34P, ACOXL,
RP11-440I14.4, CNTN2, TCEAL7, MARK2P10, GH2, RP1-161C16.1, RP11-690C23.3, RP11-93O14.1, RPLP1P6, KRABD2, ZIK1, OR5H3P, BACC1, RPL7L1P13, OR4C7P, RP11-490K7.4, URGCP-MRPS24, STYXL2, RP11-357G3.2, GAPDHP14, HOXD3, HIGD1B, FMO11P, CTBP2P1, MAP6,
BUB3P1, SLAMF7, RP11-120J4.1, FUT2BP, PLCZ1, CTD-2086L14.1, RP11-114H7.2, MS4A4E, CTD-2302E22.1, KATNBL1P4, AC002519.6, SYNE1, RP11-690C23.5, IL36B, RP11-536C10.10, DRGX, TMEM239, TOMM22, KCNIP3, RP11-501C14.7, WBP11P1, RPS6P25, IGKV1D-17, CTD-3233P19.7, RPEP1,
RP11-8J23.1, CTC-235G5.2, RP4-612B18.1, CLEC20A, DNAJA1P1, NFX1, UBE2MP1, RPL7AP7, AC104306.1, RP11-58A17.2, PTPN7, TIGD6, CYP2W1, ABCB11, THSD7A, HCK, RP11-114H24.2, CDRT15L2, RBM14-RBM4, TRPT1, AC097711.1, VWA3A, FRG2, RPL5P9, RP11-195C7.2,
AC005336.5, RP1-202I21.3, TNFSF12-TNFSF13, RP11-402P6.9, DMAC2, OR13D3P, AP000949.1, RP1-8B22.2, KIAA2012, ENPP7P1, FAM90A20, AC006539.2, STX18, CDK11B, CNPY1, MBL1P, RPL35P5, NRTN, RPL23AP20, IGHVIII-44, CTD-2501B8.5, NF1P9, MTND1P6, RPS2P55, RPL8P2

Transcription factor: ZNF575 (zinc finger protein 575)
